carnitine biosynthetic process
Candida parapsilosis CDC317, Gene Ontology annotations

The chemical reactions and pathways resulting in the formation of carnitine (hydroxy-trimethyl aminobutyric acid), a compound that participates in the transfer of acyl groups across the inner mitochondrial membrane.

Identifier: GO:0045329
Synonyms: carnitine anabolism; carnitine biosynthesis; carnitine formation; carnitine synthesis; vitamin Bt biosynthesis; vitamin Bt biosynthetic process
Parent terms: is a amino-acid betaine biosynthetic process; is a carnitine metabolic process
Aspect: biological process
Evidence codes: IEA electronic annotation

Genes annotated directly (1):
- CPAR2_101360 (uncharacterized protein): acts upstream of or within, IEA
